Organism: Homo sapiens
Source: Human Phenotype Ontology gene annotations

Genes with this phenotype in their diseases (318):
- ABCC6: pseudoxanthoma elasticum (OMIM:177850)
- ABL1: congenital heart defects and skeletal malformations syndrome (OMIM:617602, 1/6)
- ACBD6: neurodevelopmental disorder with progressive movement abnormalities (OMIM:620785, 2/45)
- ACP5: Spondyloenchondrodysplasia (ORPHA:1855, very rare)
- ACTA1: Typical nemaline myopathy (ORPHA:171436, very rare)
- ACTB: Becker nevus syndrome (ORPHA:64755, occasional); Developmental malformations-deafness-dystonia syndrome (ORPHA:79107, very frequent)
- AEBP1: Classical-like Ehlers-Danlos syndrome type 2 (ORPHA:536532, occasional)
- AGA: aspartylglucosaminuria (OMIM:208400)
- AIFM1: X-linked Charcot-Marie-Tooth disease type 4 (ORPHA:101078, frequent)
- AIP (AHR interacting HSP90 co-chaperone): ACTH-secreting pituitary adenoma (OMIM:219090); Acromegaly (ORPHA:963, frequent)
- AKT1 (AKT serine/threonine kinase 1): Proteus syndrome (ORPHA:744, very frequent)
- ALDH3A2: Sjögren-Larsson syndrome (ORPHA:816, very rare)
- ALG1: ALG1-CDG (ORPHA:79327, occasional)
- ALG9: ALG9-congenital disorder of glycosylation (OMIM:608776, 1/4)
- ALMS1: Alstrom syndrome (OMIM:203800); Alström syndrome (ORPHA:64, frequent)
- ANKRD11: 16q24.3 microdeletion syndrome (ORPHA:261250, occasional)
- APC2: Sotos syndrome (ORPHA:821, occasional)
- ARID1B: Coffin-Siris syndrome 1 (OMIM:135900)
- ASCC3: intellectual developmental disorder, autosomal recessive 81 (OMIM:620700, 1/11)
- ASXL2: Shashi-Pena syndrome (OMIM:617190, 1/6)
- ATP6V0A2: wrinkly skin syndrome (OMIM:278250)
- ATP6V1B2: Zimmermann-Laband syndrome 2 (OMIM:616455, 1/2)
- ATP7A: occipital horn syndrome (OMIM:304150); Occipital horn syndrome (ORPHA:198, occasional)
- ATRX: X-linked alpha-thalassemia-intellectual disability syndrome (ORPHA:847, frequent); alpha-thalassemia/impaired intellectual development syndrome, X-linked (OMIM:301040, 1/1)
- AUTS2: Autism spectrum disorder due to AUTS2 deficiency (ORPHA:352490, occasional); autism spectrum disorder due to AUTS2 deficiency (OMIM:615834, 2/9)
- BAZ1B: Williams syndrome (ORPHA:904, frequent)
- BCL11A: 2p15p16.1 microdeletion syndrome (ORPHA:261349, occasional)
- BCOR: Microphthalmia, Lenz type (ORPHA:568, occasional)
- BGN: X-linked spondyloepimetaphyseal dysplasia (OMIM:300106)
- BICD2 (BICD cargo adaptor 2): autosomal dominant childhood-onset proximal spinal muscular atrophy with contractures (OMIM:615290, 1/18); spinal muscular atrophy, lower extremity-predominant, 2b, prenatal onset, autosomal dominant (OMIM:618291)
- BIN1: myopathy, centronuclear, 2 (OMIM:255200)
- BUD23: Williams syndrome (ORPHA:904, frequent)
- CANT1: Desbuquois dysplasia 1 (OMIM:251450)
- CASZ1: 1p36 deletion syndrome (ORPHA:1606, occasional)
- CBS: Homocystinuria due to cystathionine beta-synthase deficiency (ORPHA:394, frequent)
- CCDC22: 3C syndrome (ORPHA:7, frequent)
- CCDC32: cardiofacioneurodevelopmental syndrome (OMIM:619123, 1/2)
- CCDC8 (coiled-coil domain containing 8 subunit of 3M complex): 3M syndrome (ORPHA:2616, occasional)
- CCN2: spondyloepimetaphyseal dysplasia, Li-Shao-Li type (OMIM:621099, 2/13)
- CCND1: Multiple myeloma (ORPHA:29073, occasional)
- CDKL5: Atypical Rett syndrome (ORPHA:3095, occasional); CDKL5-deficiency disorder (ORPHA:505652, occasional)
- CFL2: Typical nemaline myopathy (ORPHA:171436, very rare)
- CHD8 (chromodomain helicase DNA binding protein 8): intellectual developmental disorder with autism and macrocephaly (OMIM:615032, 1/10)
- CHRNG: autosomal recessive multiple pterygium syndrome (OMIM:265000, 7/10)
- CHST3: spondyloepiphyseal dysplasia with congenital joint dislocations (OMIM:143095)
- CLCF1 (cardiotrophin like cytokine factor 1): Crisponi syndrome (ORPHA:1545, very frequent)
- CLIP2: Williams syndrome (ORPHA:904, frequent)
- COL12A1: Bethlem myopathy 2 (OMIM:616471, 1/1); Ullrich congenital muscular dystrophy (ORPHA:75840, very frequent); Myopathic Ehlers-Danlos syndrome (ORPHA:536516, occasional)
- COL1A1: osteogenesis imperfecta type 3 (OMIM:259420); Ehlers-Danlos syndrome, arthrochalasia type (OMIM:130060); osteogenesis imperfecta type 4 (OMIM:166220)
- COL1A2: osteogenesis imperfecta type 3 (OMIM:259420); osteogenesis imperfecta type 4 (OMIM:166220); Ehlers-Danlos syndrome, arthrochalasia type, 2 (OMIM:617821)
- COL2A1: Spondyloepiphyseal dysplasia congenita (ORPHA:94068, frequent); spondyloepiphyseal dysplasia congenita (OMIM:183900); spondyloperipheral dysplasia (OMIM:271700); 1 more
- COL6A1: Ullrich congenital muscular dystrophy 1A (OMIM:254090); Bethlem myopathy 1A (OMIM:158810, 1/3); Ullrich congenital muscular dystrophy (ORPHA:75840, very frequent)
- COL6A2: Ullrich congenital muscular dystrophy 1B (OMIM:620727, 2/6); Ullrich congenital muscular dystrophy (ORPHA:75840, very frequent)
- COL6A3 (collagen type VI alpha 3 chain): Bethlem myopathy 1C (OMIM:620726, 1/2); Ullrich congenital muscular dystrophy (ORPHA:75840, very frequent)
- COMP: pseudoachondroplasia (OMIM:177170)
- COPB1: Baralle-Macken syndrome (OMIM:619255, 2/6)
- CPLX1: Wolf-Hirschhorn syndrome (ORPHA:280, frequent); Wolf-Hirschhorn syndrome (OMIM:194190, frequent)
- CRLF1: Crisponi syndrome (ORPHA:1545, very frequent)
- CRTAP: Cole-Carpenter syndrome (ORPHA:2050, frequent)
- CSF1R: brain abnormalities, neurodegeneration, and dysosteosclerosis (OMIM:618476, 1/4)
- CTBP1: Wolf-Hirschhorn syndrome (ORPHA:280, frequent); Wolf-Hirschhorn syndrome (OMIM:194190, frequent)
- CTCF: CTCF-related neurodevelopmental disorder (OMIM:615502, 1/46)
- CTDP1: Congenital cataracts-facial dysmorphism-neuropathy syndrome (ORPHA:48431, very frequent)
- CTSK: Pycnodysostosis (ORPHA:763, very rare)
- CUL4B: X-linked intellectual disability, Cabezas type (ORPHA:85293, occasional); intellectual developmental disorder, X-linked, syndromic, Cabezas type (OMIM:300354, 3/18)
- CUL7: 3M syndrome (ORPHA:2616, occasional)
- DCC: Horizontal gaze palsy with progressive scoliosis (ORPHA:2744, very frequent)
- DHCR7 (7-dehydrocholesterol reductase): Smith-Lemli-Opitz syndrome (ORPHA:818, occasional)
- DICER1: global developmental delay - lung cysts - overgrowth - Wilms tumor syndrome (OMIM:618272, 1/2)
- DKK1: Idiopathic juvenile osteoporosis (ORPHA:85193, occasional)
- DLL3: Autosomal recessive spondylocostal dysostosis (ORPHA:2311, frequent)
- DNAJC30: Williams syndrome (ORPHA:904, frequent)
- DPYSL5: 3C syndrome (ORPHA:7, frequent)
- DST: congenital myopathy 29 (OMIM:621510, 1/1)
- DVL3: autosomal dominant Robinow syndrome 3 (OMIM:616894, 2/4)
- DYM: Smith-McCort dysplasia 1 (OMIM:607326, 1/1); Dyggve-Melchior-Clausen disease (OMIM:223800, 8/15)
- DYRK1A: Intellectual disability syndrome due to a DYRK1A point mutation (ORPHA:464311, occasional); DYRK1A-related intellectual disability syndrome due to 21q22.13q22.2 microdeletion (ORPHA:268261, occasional)
- EBP: MEND syndrome (OMIM:300960); MEND syndrome (ORPHA:401973, frequent)
- EEFSEC (eukaryotic elongation factor, selenocysteine-tRNA specific): neurodevelopmental disorder with progressive spasticity and brain abnormalities (OMIM:621102, 1/1)
- EHMT1: Kleefstra syndrome 1 (OMIM:610253, 5/125)
- EIF4H: Williams syndrome (ORPHA:904, frequent)
- ELN: Williams syndrome (ORPHA:904, frequent)
- EMD: X-linked Emery-Dreifuss muscular dystrophy (ORPHA:98863, occasional)
- ERCC1: Cockayne syndrome type 2 (ORPHA:90322, occasional)
- ERCC6 (ERCC excision repair 6, chromatin remodeling factor): Cockayne syndrome type 3 (ORPHA:90324, occasional); Cockayne syndrome type 2 (ORPHA:90322, occasional); Cockayne syndrome type 2 (OMIM:133540, 2/3)
- ERCC8: Cockayne syndrome type 3 (ORPHA:90324, occasional); Cockayne syndrome type 2 (ORPHA:90322, occasional); Cockayne syndrome type 1 (OMIM:216400)
- ERLIN2: spastic paraplegia 18b, autosomal recessive (OMIM:611225)
- EXTL3: Skeletal dysplasia-T-cell immunodeficiency-developmental delay syndrome (ORPHA:508533, frequent)
- EZH2 (enhancer of zeste 2 polycomb repressive complex 2 subunit): Weaver syndrome (OMIM:277590)
- FA2H: Autosomal recessive spastic paraplegia type 35 (ORPHA:171629, occasional)
- FBN1: progeroid and marfanoid aspect-lipodystrophy syndrome (OMIM:616914, 1/1)
- FEM1B (fem-1 homolog B): neurodevelopmental disorder with behavioral, ear, and skeletal abnormalities (OMIM:621263, 1/1)
- FGFR3: Thanatophoric dysplasia type 1 (ORPHA:1860, frequent); severe achondroplasia-developmental delay-acanthosis nigricans syndrome (OMIM:616482); Achondroplasia (ORPHA:15, very frequent); 1 more
- FGFRL1: Wolf-Hirschhorn syndrome (OMIM:194190, frequent)
- FHL1: reducing body myopathy 1B (OMIM:300718); X-linked Emery-Dreifuss muscular dystrophy (ORPHA:98863, occasional); Uruguay faciocardiomusculoskeletal syndrome (OMIM:300280)
- FIG4: Yunis-Varon syndrome (OMIM:216340, 1/1)
- FILIP1: neuromuscular disorder, congenital, with dysmorphic facies (OMIM:620775, 3/6)
- FKBP10: Bruck syndrome 1 (OMIM:259450); Bruck syndrome (ORPHA:2771, frequent)
- FKBP6: Williams syndrome (ORPHA:904, frequent)
- FKRP: muscular dystrophy-dystroglycanopathy type B5 (OMIM:606612); autosomal recessive limb-girdle muscular dystrophy type 2I (OMIM:607155)
- FLVCR1: Posterior column ataxia-retinitis pigmentosa syndrome (ORPHA:88628, occasional)
- FOXC2: lymphedema-distichiasis syndrome (OMIM:153400, 2/5)
- FOXG1: FOXG1 syndrome due to 14q12 microdeletion (ORPHA:261144, frequent); FOXG1 disorder (OMIM:613454)
- FUCA1: Fucosidosis (ORPHA:349, very frequent)
- GABBR2: Atypical Rett syndrome (ORPHA:3095, occasional)
- GABRD: 1p36 deletion syndrome (ORPHA:1606, occasional)
- GALNS: mucopolysaccharidosis type 4A (OMIM:253000)
- GBA2: hereditary spastic paraplegia 46 (OMIM:614409, occasional)
- GJB1: X-linked Charcot-Marie-Tooth disease type 1 (ORPHA:101075, occasional)
- GLB1: GM1 gangliosidosis type 3 (OMIM:230650, 1/1); GM1 gangliosidosis type 1 (OMIM:230500); mucopolysaccharidosis type 4B (OMIM:253010, 3/9)
- GLE1: lethal arthrogryposis-anterior horn cell disease syndrome (OMIM:611890)
- GNAS: ACTH-independent macronodular adrenal hyperplasia 1 (OMIM:219080)
- GNPTAB: mucolipidosis type III, alpha/beta (OMIM:252600, 1/1); Mucolipidosis type II (ORPHA:576, occasional)
- GNPTG (N-acetylglucosamine-1-phosphate transferase subunit gamma): GNPTG-mucolipidosis (OMIM:252605)
- GPR101: Chromosome Xq26.3 Duplication Syndrome (OMIM:300942, 1/1); Acromegaly (ORPHA:963, frequent)
- GRIA3: X-linked intellectual disability due to GRIA3 mutations (ORPHA:364028, occasional)
- GTF2I: Williams syndrome (ORPHA:904, frequent)
- GTF2IRD1: Williams syndrome (ORPHA:904, frequent)
- GTF2IRD2 (GTF2I repeat domain containing 2): Williams syndrome (ORPHA:904, frequent)
- GUSB: mucopolysaccharidosis type 7 (OMIM:253220, 18/26)
- H4C9: Tessadori-Van Haaften neurodevelopmental syndrome 4 (OMIM:619951, 1/3)
- HACE1: Spastic paraplegia-severe developmental delay-epilepsy syndrome (ORPHA:464282, frequent); spastic paraplegia-severe developmental delay-epilepsy syndrome (OMIM:616756, occasional)
- HDAC4: neurodevelopmental disorder with central hypotonia and dysmorphic facies (OMIM:619797, 2/5)
- HERC1 (HECT and RLD domain containing E3 ubiquitin protein ligase family member 1): macrocephaly, dysmorphic facies, and psychomotor retardation (OMIM:617011, 2/2); Megalencephaly-severe kyphoscoliosis-overgrowth syndrome (ORPHA:457359, occasional)
- HERC2: Prader-Willi syndrome (OMIM:176270, frequent)
- HES7: Autosomal recessive spondylocostal dysostosis (ORPHA:2311, frequent)
- HGD: alkaptonuria (OMIM:203500, 31/58)
- HLA-B: ankylosing spondylitis 1 (OMIM:106300)
- HMBS: ENCEPHALOPATHY, PORPHYRIA-RELATED (OMIM:620704, 1/3)
- HS2ST1: neurofacioskeletal syndrome with or without renal agenesis (OMIM:619194, 2/4)
- HSPG2: 1p36 deletion syndrome (ORPHA:1606, occasional); Schwartz-Jampel syndrome (ORPHA:800, frequent)
- HTT: Lopes-Maciel-Rodan syndrome (OMIM:617435)
- IDS: mucopolysaccharidosis type 2 (OMIM:309900)
- IDUA: Hurler syndrome (OMIM:607014); Hurler-Scheie syndrome (OMIM:607015)
- INPP5K: muscular dystrophy, congenital, with cataracts and impaired intellectual development (OMIM:617404, 2/12)
- IPO8: VISS syndrome (OMIM:619472, 1/7)
- ITGAV: immune dysregulation, neurodevelopmental defects, and colitis (OMIM:621375, 1/2)
- ITPR1: aniridia-cerebellar ataxia-intellectual disability syndrome (OMIM:206700, 1/1)
- KANSL1: Koolen-de Vries syndrome (OMIM:610443, 8/22)
- KCNAB2: 1p36 deletion syndrome (ORPHA:1606, occasional)
- KCNN3 (potassium calcium-activated channel subfamily N member 3): Zimmermann-Laband syndrome 3 (OMIM:618658, 1/3)
- KDM2B: neurodevelopmental disorder with congenital cardiac defects and variable renal and ocular abnormalities (OMIM:621474, 1/1)
- KIF22: spondyloepimetaphyseal dysplasia with multiple dislocations (OMIM:603546, 3/8); Spondyloepimetaphyseal dysplasia with joint laxity, leptodactylic type (ORPHA:93360, occasional)
- KLC2: spastic paraplegia, optic atropy, and neuropathy (OMIM:609541, 14/22)
- KLHL20 (kelch like family member 20): neurodevelopmental disorder with early-onset seizures, facial dysmorphism, and behavioral abnormalities (OMIM:621390, 5/14)
- KLHL41: Typical nemaline myopathy (ORPHA:171436, very rare)
- KMT2C: Kleefstra syndrome 2 (OMIM:617768, 2/6)
- KMT2E: O'Donnell-Luria-Rodan syndrome (OMIM:618512)
- L1CAM: MASA syndrome (OMIM:303350)
- LAMA2: muscular dystrophy, limb-girdle, autosomal recessive 23 (OMIM:618138, 1/1)
- LBR (lamin B receptor): Pelger-Huet anomaly (OMIM:169400, 1/11); regressive spondylometaphyseal dysplasia (OMIM:618019, 1/2)
- LETM1: Wolf-Hirschhorn syndrome (ORPHA:280, frequent); Wolf-Hirschhorn syndrome (OMIM:194190, frequent)
- LFNG: Autosomal recessive spondylocostal dysostosis (ORPHA:2311, frequent); spondylocostal dysostosis 3, autosomal recessive (OMIM:609813)
- LGI3: intellectual developmental disorder with muscle tone abnormalities and distal skeletal defects (OMIM:620007, 1/16)
- LIMK1: Williams syndrome (ORPHA:904, frequent)
- LMNA (lamin A/C): Autosomal recessive Emery-Dreifuss muscular dystrophy (ORPHA:98855, occasional); Autosomal dominant Emery-Dreifuss muscular dystrophy (ORPHA:98853, occasional)
- LMOD3: Typical nemaline myopathy (ORPHA:171436, very rare)
- LRP5 (LDL receptor related protein 5): osteoporosis-pseudoglioma syndrome (OMIM:259770, 1/5)
- LUZP1 (leucine zipper protein 1): 1p36 deletion syndrome (ORPHA:1606, occasional)
- MADD: neurodevelopmental disorder with dysmorphic facies, impaired speech, and hypotonia (OMIM:619005, 1/9)
- MAGEL2: Prader-Willi syndrome (OMIM:176270, frequent); Schaaf-Yang syndrome (ORPHA:398069, frequent); Schaaf-Yang syndrome (OMIM:615547)
- MARK2: autosomal dominant intellectual developmental disorder 76 (OMIM:621285, 1/27)
- MBTPS1: spondyloepiphyseal dysplasia, kondo-fu type (OMIM:618392, 1/1)
- MBTPS2: Ichthyosis follicularis-alopecia-photophobia syndrome (ORPHA:2273, occasional)
- MCM3AP: peripheral neuropathy, autosomal recessive, with or without impaired intellectual development (OMIM:618124, 1/4)
- MECP2: Atypical Rett syndrome (ORPHA:3095, occasional); Rett syndrome (OMIM:312750)
- MED25: congenital cataract-microcephaly-nevus flammeus simplex-severe intellectual disability syndrome (OMIM:616449, 1/5); Basel-Vanagaite-Smirin-Yosef syndrome (ORPHA:464738, occasional)
- MEIS2: Cleft palate-congenital heart defect-intellectual disability syndrome due to 15q14 microdeletion (ORPHA:261190, occasional)
- MESP2: Autosomal recessive spondylocostal dysostosis (ORPHA:2311, frequent)
- METTL27 (methyltransferase like 27): Williams syndrome (ORPHA:904, frequent)
- MFN2: multiple symmetric lipomatosis (OMIM:151800, 1/1); Charcot-Marie-Tooth disease, axonal, autosomal recessive, type 2a2b; (OMIM:617087, 1/3)
- MGAT2: MGAT2-CDG (ORPHA:79329, occasional)
- MGME1: mitochondrial DNA depletion syndrome 11 (OMIM:615084, 4/6); Progressive external ophthalmoplegia-myopathy-emaciation syndrome (ORPHA:352447, frequent)
- MKRN3: Prader-Willi syndrome (OMIM:176270, frequent)
- MKRN3-AS1: Prader-Willi syndrome (OMIM:176270, frequent)
- MMP14: Winchester syndrome (OMIM:277950, 2/2)
- MMP23B: 1p36 deletion syndrome (ORPHA:1606, occasional)
- MYO1H: central hypoventilation syndrome, congenital, 2, and autonomic dysfunction (OMIM:619482, 1/3)
- NAA10: Microphthalmia, Lenz type (ORPHA:568, occasional)
- NCF1: Williams syndrome (ORPHA:904, frequent)
- NDUFAF1: mitochondrial complex I deficiency, nuclear type 11 (OMIM:618234)
- NDUFAF4: mitochondrial complex I deficiency, nuclear type 15 (OMIM:618237)
- NEB: Typical nemaline myopathy (ORPHA:171436, very rare)
- NELFA: Wolf-Hirschhorn syndrome (ORPHA:280, frequent)
- NEU1: Sialidosis type 1 (ORPHA:812, occasional)
- NF1: 17q11 microdeletion syndrome (ORPHA:97685, occasional); neurofibromatosis type 1 (OMIM:162200, 2/145)
- NFIX: Marshall-Smith syndrome (OMIM:602535, 1/2)
- NONO: intellectual developmental disorder, X-linked, syndromic 34 (OMIM:300967, 1/3)
- NOTCH2: Hajdu-Cheney syndrome (ORPHA:955, occasional)
- NOTCH3: lateral meningocele syndrome (OMIM:130720); Lateral meningocele syndrome (ORPHA:2789, occasional)
- NPAP1: Prader-Willi syndrome (OMIM:176270, frequent)
- NPR2: Acromesomelic dysplasia, Maroteaux type (ORPHA:40, frequent)
- NSD1: Sotos syndrome (ORPHA:821, occasional)
- NSD2: Wolf-Hirschhorn syndrome (ORPHA:280, frequent); Wolf-Hirschhorn syndrome (OMIM:194190, frequent)
- NSDHL: CK syndrome (OMIM:300831)
- NTNG1: Atypical Rett syndrome (ORPHA:3095, occasional)
- NUP88: fetal akinesia deformation sequence 4 (OMIM:618393, 1/5)
- NXN: Autosomal recessive Robinow syndrome (ORPHA:1507, frequent)
- OBSL1: 3M syndrome (ORPHA:2616, occasional)
- OCRL: Oculocerebrorenal syndrome of Lowe (ORPHA:534, occasional); oculocerebrorenal syndrome (OMIM:309000)
- P3H1: osteogenesis imperfecta type 8 (OMIM:610915)
- P4HB: Cole-Carpenter syndrome (ORPHA:2050, frequent)
- PDE11A: pigmented nodular adrenocortical disease, primary, 2 (OMIM:610475)
- PDPN: 1p36 deletion syndrome (ORPHA:1606, occasional)
- PHF6: Borjeson-Forssman-Lehmann syndrome (OMIM:301900)
- PI4KA: Gastrointestinal Defects and Immunodeficiency Syndrome 2 (OMIM:619708, 3/14)
- PIEZO2: arthrogryposis- oculomotor limitation-electroretinal anomalies syndrome (OMIM:108145, 3/3); Marden-Walker syndrome (OMIM:248700); Marden-Walker syndrome (ORPHA:2461, frequent)
- PIGG: Wolf-Hirschhorn syndrome (ORPHA:280, frequent)
- PIK3CA (phosphatidylinositol-4,5-bisphosphate 3-kinase catalytic subunit alpha): Cowden syndrome 5 (OMIM:615108)
- PIK3R2 (phosphoinositide-3-kinase regulatory subunit 2): megalencephaly-polymicrogyria-polydactyly-hydrocephalus syndrome 1 (OMIM:603387)
- PLAA: PLAA-associated neurodevelopmental disorder (ORPHA:521426, frequent); neurodevelopmental disorder with progressive microcephaly, spasticity, and brain anomalies (OMIM:617527, 7/7)
- PLAAT3: lipodystrophy, familial partial, type 9 (OMIM:620683, 3/7)
- PLOD2: Bruck syndrome (ORPHA:2771, frequent)
- PMM2: PMM2-congenital disorder of glycosylation (OMIM:212065)
- POLD1: mandibular hypoplasia-deafness-progeroid syndrome (OMIM:615381, 3/4)
- PORCN: Focal dermal hypoplasia (ORPHA:2092, frequent)
- PPIB: osteogenesis imperfecta type 9 (OMIM:259440, 1/2)
- PRDM13: pontocerebellar hypoplasia, IIA 17 (OMIM:619909, 1/5)
- PRDM16: 1p36 deletion syndrome (ORPHA:1606, occasional)
- PRKAR1A (protein kinase cAMP-dependent type I regulatory subunit alpha): pigmented nodular adrenocortical disease, primary, 1 (OMIM:610489)
- PRKCZ: 1p36 deletion syndrome (ORPHA:1606, occasional)
- PRPS1: X-linked Charcot-Marie-Tooth disease type 5 (ORPHA:99014, occasional)
- PSAP: Atypical Gaucher disease due to saposin C deficiency (ORPHA:309252, occasional)
- PTBP1: STAD syndrome (OMIM:621495, 1/23)
- PTCH1: Monosomy 9q22.3 syndrome (ORPHA:77301, frequent)
- PTDSS1: Lenz-Majewski hyperostotic dysplasia (ORPHA:2658, occasional)
- PTEN: Cowden syndrome (ORPHA:201, occasional); Cowden syndrome 1 (OMIM:158350)
- PUS1: Mitochondrial myopathy and sideroblastic anemia (ORPHA:2598, frequent)
- PWAR1: Prader-Willi syndrome (OMIM:176270, frequent)
- PWRN1 (Prader-Willi region non-protein coding RNA 1): Prader-Willi syndrome (OMIM:176270, frequent)
- RAB18: Micro syndrome (ORPHA:2510, frequent)
- RAB3GAP1: Micro syndrome (ORPHA:2510, frequent)
- RAB3GAP2: Micro syndrome (ORPHA:2510, frequent)
- REL: 2p15p16.1 microdeletion syndrome (ORPHA:261349, occasional)
- RERE: 1p36 deletion syndrome (ORPHA:1606, occasional)
- RET: multiple endocrine neoplasia type 2B (OMIM:162300)
- RFC2: Williams syndrome (ORPHA:904, frequent)
- RIPPLY2: Autosomal recessive spondylocostal dysostosis (ORPHA:2311, frequent)
- RNU12: craniosynostosis-anal anomalies-porokeratosis syndrome (OMIM:603116); Craniosynostosis-anal anomalies-porokeratosis syndrome (ORPHA:85199, occasional)
- ROBO3: Horizontal gaze palsy with progressive scoliosis (ORPHA:2744, very frequent)
- ROR2: Autosomal recessive Robinow syndrome (ORPHA:1507, frequent)
- RPS6KA3 (ribosomal protein S6 kinase A3): Coffin-Lowry syndrome (OMIM:303600); Symptomatic form of Coffin-Lowry syndrome in female carriers (ORPHA:276630, occasional); Coffin-Lowry syndrome (ORPHA:192, very frequent)
- RUNX2: cleidocranial dysplasia 1 (OMIM:119600)
- SCAF4: Fliedner-Zweier syndrome (OMIM:620511, 2/9)
- SCN4A: congenital myopathy 22A, classic (OMIM:620351, 1/5)
- SEC24D: Cole-Carpenter syndrome 2 (OMIM:616294); Cole-Carpenter syndrome (ORPHA:2050, frequent)
- SETD5: intellectual disability-facial dysmorphism syndrome due to SETD5 haploinsufficiency (OMIM:615761)
- SH2B1: Distal 16p11.2 microdeletion syndrome (ORPHA:261222, occasional)
- SH3PXD2B: Frank-Ter Haar syndrome (ORPHA:137834, frequent); Frank-Ter Haar syndrome (OMIM:249420, 8/15)
- SHROOM4: X-linked intellectual disability, Stocco Dos Santos type (ORPHA:85288, frequent)
- SIL1: Marinesco-Sjogren syndrome (OMIM:248800)
- SIN3A: 15q24 microdeletion syndrome (ORPHA:94065, occasional)
- SKI (SKI proto-oncogene): 1p36 deletion syndrome (ORPHA:1606, occasional)
- SLC26A2 (solute carrier family 26 member 2): Diastrophic dysplasia (ORPHA:628, frequent)
- SLC52A3: Brown-Vialetto-van Laere syndrome 1 (OMIM:211530)
- SLC5A7: congenital myasthenic syndrome 20 (OMIM:617143, 1/5)
- SMAD4: Myhre syndrome (OMIM:139210, 1/1)
- SMC1A: Atypical Rett syndrome (ORPHA:3095, occasional)
- SMC5: Atelis syndrome 2 (OMIM:620185, 1/4)
- SMS: X-linked intellectual disability, Snyder type (ORPHA:3063, frequent)
- SNHG14: Prader-Willi syndrome (OMIM:176270, frequent)
- SNORD115-1: Prader-Willi syndrome (OMIM:176270, frequent)
- SNORD116-1: Prader-Willi syndrome (OMIM:176270, frequent)
- SNRPB: Cerebrocostomandibular syndrome (ORPHA:1393, frequent)
- SON (SON DNA and RNA binding protein): ZTTK syndrome (OMIM:617140)
- SOX9: Campomelic dysplasia (ORPHA:140, occasional)
- SPEN: 1p36 deletion syndrome (ORPHA:1606, occasional)
- SPRED2: Noonan syndrome 14 (OMIM:619745, 2/4)
- SPTBN1: developmental delay, impaired speech, and behavioral abnormalities (OMIM:619475, 1/29)
- SRD5A3: SRD5A3-CDG (ORPHA:324737, occasional)
- SRSF1 (serine and arginine rich splicing factor 1): neurodevelopmental disorder with dysmorphic facies and behavioral abnormalities (OMIM:620489, 1/1)
- STX1A: Williams syndrome (ORPHA:904, frequent)
- SVIL: myofibrillar myopathy 10 (OMIM:619040, 2/4)
- SYNE1: Autosomal recessive ataxia, Beauce type (ORPHA:88644, occasional); autosomal recessive ataxia, Beauce type (OMIM:610743); arthrogryposis multiplex congenita 3, myogenic type (OMIM:618484); 1 more
- SYNE2 (spectrin repeat containing nuclear envelope protein 2): Autosomal dominant Emery-Dreifuss muscular dystrophy (ORPHA:98853, occasional)
- TAF1: intellectual developmental disorder, X-linked, syndromic 33 (OMIM:300966, 4/10)
- TAF4: intellectual developmental disorder, autosomal dominant 73 (OMIM:620450, 1/1)
- TBC1D20: Micro syndrome (ORPHA:2510, frequent)
- TBL2: Williams syndrome (ORPHA:904, frequent)
- TBX2: vertebral anomalies and variable endocrine and T-cell dysfunction (OMIM:618223, 1/4)
- TBX5 (T-box transcription factor 5): Holt-Oram syndrome (ORPHA:392, frequent)
- TBX6 (T-box transcription factor 6): Autosomal recessive spondylocostal dysostosis (ORPHA:2311, frequent)
- TCF12: hypogonadotropic hypogonadism 26 with or without anosmia (OMIM:619718, 1/13)
- TFAP2A: branchiooculofacial syndrome (OMIM:113620)
- TGFB1: Camurati-Engelmann disease (ORPHA:1328, occasional)
- TLK2: intellectual developmental disorder, autosomal dominant 57 (OMIM:618050, 1/2)
- TMEM270: Williams syndrome (ORPHA:904, frequent)
- TMEM43: Autosomal dominant Emery-Dreifuss muscular dystrophy (ORPHA:98853, occasional)
- TNFRSF11B: juvenile Paget disease (OMIM:239000)
- TOR1A: early-onset generalized limb-onset dystonia (OMIM:128100)
- TPI1: triosephosphate isomerase deficiency (OMIM:615512)
- TPM2: Typical nemaline myopathy (ORPHA:171436, very rare)
- TRAPPC2: spondyloepiphyseal dysplasia tarda, X-linked (OMIM:313400)
- TRIO: intellectual developmental disorder, autosomal dominant 44, with microcephaly (OMIM:617061, 2/4); Micrognathia-recurrent infections-behavioral abnormalities-mild intellectual disability syndrome (ORPHA:476126, occasional)
- TRPV4: autosomal dominant brachyolmia (OMIM:113500); autosomal dominant distal hereditary motor neuronopathy 8 (OMIM:600175); scapuloperoneal spinal muscular atrophy, autosomal dominant (OMIM:181405); 4 more
- TTC5: neurodevelopmental disorder with cerebral atrophy and variable facial dysmorphism (OMIM:619244, 1/8)
- UBE4B: 1p36 deletion syndrome (ORPHA:1606, occasional)
- UBTF: Childhood-onset motor and cognitive regression syndrome with extrapyramidal movement disorder (ORPHA:500180, occasional)
- UFSP2: Hip dysplasia, Beukes type (ORPHA:2114, occasional)
- UPF3B: intellectual developmental disorder, X-linked, syndromic 14 (OMIM:300676, 1/11)
- USP7: Hao-Fountain syndrome due to 16p13.2 microdeletion (ORPHA:500055, occasional)
- USP8: ACTH-secreting pituitary adenoma (OMIM:219090)
- VAMP1: myasthenic syndrome, congenital, 25, presynaptic (OMIM:618323, 1/1)
- VPS13B: Cohen syndrome (ORPHA:193, occasional)
- VPS35L: 3C syndrome (ORPHA:7, frequent)
- VPS37A: Autosomal recessive spastic paraplegia type 53 (ORPHA:319199, frequent); hereditary spastic paraplegia 53 (OMIM:614898, 9/9)
- VPS37D: Williams syndrome (ORPHA:904, frequent)
- WASHC5: 3C syndrome (ORPHA:7, frequent)
- WHCR (Wolf-Hirschhorn syndrome): Wolf-Hirschhorn syndrome (OMIM:194190, frequent)
- WIPI2: intellectual developmental disorder with short stature and variable skeletal anomalies (OMIM:618453)
- WNT1: Idiopathic juvenile osteoporosis (ORPHA:85193, occasional)
- WNT3A: Idiopathic juvenile osteoporosis (ORPHA:85193, occasional)
- XPO1: 2p15p16.1 microdeletion syndrome (ORPHA:261349, occasional)
- YARS2: Mitochondrial myopathy and sideroblastic anemia (ORPHA:2598, frequent)
- ZBTB20: Primrose syndrome (OMIM:259050); Intellectual disability-cataracts-calcified pinnae-myopathy syndrome (ORPHA:3042, very frequent)
- ZC4H2: Wieacker-Wolff syndrome (ORPHA:3454, occasional); Wieacker-Wolff syndrome, female-restricted (OMIM:301041); Wieacker-Wolff syndrome (OMIM:314580)
- ZMYM3: intellectual developmental disorder, X-linked 112 (OMIM:301111, 1/1)
- ZNF407: short stature, impaired intellectual development, microcephaly, hypotonia, and ocular anomalies (OMIM:619557, 2/2)

Genes in whose patients this phenotype was looked for and not seen (2):
- PDGFRB (platelet derived growth factor receptor beta): ocular pterygium-digital keloid dysplasia syndrome (OMIM:621091, 0/3)
- KDM6B : neurodevelopmental disorder with coarse facies and mild distal skeletal abnormalities (OMIM:618505, 0/4)

Further genes annotated to more specific terms (170):
JAG1, ADAMTS15, TUBB4A, SPART, CLP1, CLIC2, PNKP, XYLT2, FKBP14, RYR1, ATG7, MEGF8, RMP64, NEMF, HGSNAT, B4GALT7, NDUFS3, RBM28, DBR1, ERCC3, HRAS, RSPRY1, TMEM147, AARS1, FBXO28,
MAP3K20, PSMD12, WDR45B, PUF60, UBAP2L, ARSL, RNF113A, AIMP2, AP1G1, ZMPSTE24, MPZ, DVL1, NUP107, ALDH18A1, CYP27A1, CRPPA, KDM6B, MAN2B1, CDH11, POLR3A, ITPR3, UBA1, B3GALT6, TUBB3, SRCAP,
NARS1, TNNT1, KY, SETBP1, ZNF469, SNX14, DNA2, HACD1, PMP22, SBF2, SLC10A7, AMER1, ALPK3, PLOD1, GUK1, MAP2K1, DMRT2, RECQL4, PAPSS2, RMRP, MRPS34, MLXIPL, ATP6V1E1, FLNA, DNMT3A,
FARS2, NKX2-5, RAB23, UNC13A, LHX3, TCTN3, MMP2, IKBKG, MESD, MPLKIP, MEG3, TPM3, WDR81, SLC39A13, TTI2, POP1, MYH3, TONSL, PRDM5, SELENON, BRAF, PTPN11, FBN2, SLC16A2, JPH1,
SMARCAL1, CCN6, GBA1, SLC13A1, LRRC7, GLS, ARSB, TMEM165, TRMT10A, CRELD1, PHF8, GTF2E2, POMT1, CHST14, ATAD1, ARID2, MVK, NKX3-2, FUT8, DSE, RTL1, H1-4, HTRA1, NDRG1, KRAS,
TRA2B, NRAS, COG1, DSTYK, SPG11, DLK1, EGR2, MAPT, MTTP, SLC1A2, RNU2-2, TGFB3, GZF1, PRX, PIK3C2A, SLC52A2, GTPBP2, PPP1R12A, HMGB3, STAC3, MYL2, PEX7, GORAB, MED12L, SPARC,
BMP1, TARS1, ITGA7, FLNB, HECTD4, GTF2H5, TELO2, KCNA1, GDAP1, CARS1, FKTN, AIMP1, WDR11, SLITRK2, DMD, ERCC2, SURF1, PRKG2, PPP1R15B, VPS33A

Phenotype: Kyphosis
Exaggerated anterior convexity of the thoracic vertebral column.
Identifier: HP:0002808
Synonyms: Gibbus deformity; Hunched back; Hyperkyphosis; Round back
Parent terms: is a Abnormal curvature of the vertebral column
Child terms with annotated genes: Kyphoscoliosis (201); Thoracic kyphosis (63); Cervical kyphosis (9)
